Organism: Caenorhabditis elegans
Source: WormEnrichr library GO Biological Process 2018
Set type: genes annotated to a Gene Ontology biological process

Genes (28):
- atg-13 (Autophagy-related protein 13 homolog)
- atg-18 (Autophagy-related protein 18)
- atg-2 (Autophagy-related protein 2)
- atg-3 (Ubiquitin-like-conjugating enzyme ATG3)
- atg-4.1 (Cysteine protease atg-4.1)
- atg-5 (Autophagy-related protein 5)
- atg-7 (Ubiquitin-like modifier-activating enzyme ATG7)
- atg-9 (Autophagy-related protein 9)
- ced-9 (Apoptosis regulator ced-9)
- dct-1 (NIP3 homolog)
- epg-6 (Ectopic P granules protein 6)
- epg-7 (Autophagy-related protein 11 C-terminal domain-containing protein)
- epg-8 (MRG domain-containing protein)
- F49E10.4 (Mitochondria-eating protein)
- fis-1 (FIS1-related protein fis-1)
- fis-2 (FIS1-related protein fis-2)
- fndc-1 (FUN14 domain-containing protein fndc-1)
- gldi-4 (ZZ-type domain-containing protein)
- lgg-1 (Protein lgg-1)
- lgg-2 (Protein lgg;Protein lgg-2)
- lgg-3 (Ubiquitin-like protein atg-12)
- pdr-1 (E3 ubiquitin-protein ligase parkin;RBR-type E3 ubiquitin transferase;Ubiquitin-like domain-containing protein)
- pink-1 (Serine/threonine-protein kinase pink-1, mitochondrial)
- sqst-1 (ZZ-type domain-containing protein)
- sqst-2 (ZZ-type domain-containing protein)
- sqst-3 (ZZ-type domain-containing protein)
- sqst-4 (ZZ-type domain-containing protein)
- sqst-5 (ZZ-type domain-containing protein)

Gene set: autophagy of mitochondrion (GO:0000422)
